Organism: Rattus norvegicus
Source: Alliance of Genome Resources disease annotations
Evidence codes: IEA electronic annotation

Associated genes (10):
- Matn3 (matrilin 3): implicated via orthology, IEA based on MATN3 (Hsa)
- Eri1 (exoribonuclease 1): implicated via orthology, IEA based on ERI1 (Hsa)
- LOC120101775 (60S ribosomal protein L13-like): implicated via orthology, IEA based on RPL13 (Hsa), rpl13 (Dre)
- Rpl13 (ribosomal protein L13): implicated via orthology, IEA based on RPL13 (Hsa), rpl13 (Dre)
- Pisd (phosphatidylserine decarboxylase): implicated via orthology, IEA based on PISD (Hsa)
- LOC100361259 (60S ribosomal protein L13-like): implicated via orthology, IEA based on RPL13 (Hsa), rpl13 (Dre)
- Ufsp2 (UFM1-specific peptidase 2): implicated via orthology, IEA based on UFSP2 (Hsa)
- Sik3 (SIK family kinase 3): implicated via orthology, IEA based on SIK3 (Hsa)
- Col2a1 (collagen type II alpha 1 chain): implicated via orthology, IEA based on Col2a1 (Mmu)
- Ddrgk1 (DDRGK domain containing 1): implicated via orthology, IEA based on DDRGK1 (Hsa)

Further genes annotated to more specific terms (27):
Rab33b, Rab3a, Mims1, Rab8b, Ccn2, Rab3b, Ddr2, Rab3c, Trpv4, Nans, Slc13a1, Mmp13, Rab3d, Rmp64, Rab12, Papss2, Rab8a, Bgn, Rab13, Pop1, Exoc6b, B3galt6, Dym, Smarcal1, Rab10,
Tonsl, Kif22

Disease: spondyloepimetaphyseal dysplasia
An osteochondrodysplasia that results in abnormalities of bone growth located in vertebral column, located in epiphysis, located in metaphysis.
Identifier: DOID:0080027
Synonyms: SPONDYLO-EPI-(META)-PHYSEAL DYSPLASIA
Parent terms: is a spinal disease; is a osteochondrodysplasia
Child terms with annotated genes: spondyloepimetaphyseal dysplasia, Pakistani type (1); spondyloepimetaphyseal dysplasia, Li-Shao-Li type (1); Schimke immuno-osseous dysplasia (1); hyposulfatemia with skeletal dysplasia (1); spondyloepimetaphyseal dysplasia with tracheal stenosis and ectodermal dysplasia (1); spondyloepimetaphyseal dysplasia, Strudwick type (1); spondyloepimetaphyseal dysplasia, Missouri type (1); spondyloepimetaphyseal dysplasia, Genevieve-type (1); anauxetic dysplasia (2); Dyggve-Melchior-Clausen disease (11); metatropic dysplasia (1); X-linked spondyloepimetaphyseal dysplasia (1); spondylometaepiphyseal dysplasia, short limb-hand type (1); spondyloepimetaphyseal dysplasia with joint laxity (3); spondyloepimetaphyseal dysplasia, Sponastrime type (1)
